rno-miR-370-5p
Rattus norvegicus, miRDB v6.0

Method: targets predicted by MirTarget, scored from 50 to 100; a score above 80 is most likely real

Predicted targets, score 80 to 90 (22):
- Adss2 (adenylosuccinate synthase 2)
- Ankrd17 (ankyrin repeat domain 17)
- Azin1 (antizyme inhibitor 1)
- Cartpt (CART prepropeptide)
- Cd44 (CD44 molecule)
- Clcn3 (Cl-/H+ antiporter 3)
- Dcaf7 (DDB1 and CUL4 associated factor 7)
- Dhh (desert hedgehog signaling molecule)
- Espl1 (extra spindle pole bodies like 1, separase)
- Kremen2 (kringle containing transmembrane protein 2)
- Matr3 (matrin 3)
- Mfsd6 (major facilitator superfamily domain containing 6)
- Ndufs4 (NADH:ubiquinone oxidoreductase subunit S4)
- Oit3 (oncoprotein induced transcript 3)
- Pla2g15 (phospholipase A2, group XV)
- Plg (plasminogen)
- Plpp7 (phospholipid phosphatase 7 (inactive))
- Ptbp1 (polypyrimidine tract binding protein 1)
- Rabif (RAB interacting factor)
- Szrd1 (SUZ RNA binding domain containing 1)
- Taf9b (TATA-box binding protein associated factor 9b)
- Tank (TRAF family member-associated NFKB activator)

Predicted targets, score 90 to 100 (9):
Bub1, Klf4, Klhl4, Luc7l3, Nhlh2, Nln, Nr1d2, Scoc, Smarce1
